Pathway: Protein folding
Species: Rattus norvegicus
Database: Reactome, Enrichment Map gene sets
Identifier: R-RNO-391251.1
Note: members projected from human orthologs

Genes (21):
Cct8, Cct2, Cct4, Pdcl, Tcp1, Cct6a, Cct5, Gnb5, Csnk2a2, Cct6b, Gnb2, Gnb4, Gnb1, Cct7, Cct3, Rgs9, Rgs7, Csnk2a1, Gnb3, Sphk1, Csnk2b
